# mmu-miR-6913-5p

Organism: Mus musculus
Source: DIANA-TarBase v9

Targets supported by HITS-CLIP (11):
- Tnfrsf12a (tumor necrosis factor receptor superfamily, member 12a)
- Mecr (mitochondrial trans-2-enoyl-CoA reductase)
- Dnajc11 (DnaJ heat shock protein family (Hsp40) member C11)
- Fat1 (FAT atypical cadherin 1)
- Aff4 (AF4/FMR2 family, member 4)
- Lars2 (leucyl-tRNA synthetase, mitochondrial)
- Dicer1 (dicer 1, ribonuclease type III)
- Aftph (aftiphilin)
- Cdv3 (carnitine deficiency-associated gene expressed in ventricle 3)
- Rnf111 (ring finger protein 111)
- Ssr1 (signal sequence receptor, alpha)
